# lung vasculature development

Organism: Xenopus laevis
Source: Gene Ontology annotations
Aspect: biological process
Evidence codes: ISS sequence or structural similarity

The biological process whose specific outcome is the progression of a lung vasculature from an initial condition to its mature state. This process begins with the formation of the lung vasculature and ends with the mature structure. The lung vasculature is composed of the tubule structures that carry blood or lymph in the lungs.

Genes annotated directly (1):
- tcf21.L (transcription factor 21 L homeolog): acts upstream of or within, ISS

Identifier: GO:0060426
Synonyms: pulmonary vasculature development
Parent terms: is a vasculature development; part of lung development
